Organism: Homo sapiens
Source: Enrichr library Rare Diseases GeneRIF ARCHS4 Predictions
Set type: genes associated with a disease
Resource: https://www.ncbi.nlm.nih.gov/gene/about-generif

Genes (200):
AGXT, ITIH1, SERPINA4, ZNF219, C6, PON1, ACSM2B, CYP8B1, CFAP61, C13orf42, GLYATL1, CPN2, SLC27A5, SLC22A7, MAGI1, ABCG8, C4A, XKR8, SERPINF1, FGB, C2, TRIM63, CARHSP1, NCAPD2P1, A1CF,
NMRK2, FGA, ADH1A, ANG, KNG1, DCDC2, CTSF, RAB17, HPR, PKD1L2, JARID2, CFHR1, NTSR2, PRODH2, GGA2, INHBC, L34079.2, KLB, NAIF1, SALL2, ORM1, SERPIND1, ARHGEF40, TMPRSS6, HGFAC,
ABCB4, AGT, APOC4-APOC2, MST1, ITIH3, ALB, HYAL1, TEAD2, ITIH4, PAH, RP4-608O15.3, C3P1, CYP4F3, INHBE, RP11-613M10.9, COL27A1, USP44, APOA5, FZD7, LIN28A, LARP7, HP, ACSM5, HPX, APOH,
CHD7, F11, ZNF423, ABCC6P1, RP5-966M1.6, AFM, SFRP1, MBL2, ALDH4A1, GPC3, ACSS3, TMEM176A, UGT2B10, SERPINA10, C5, PCDH11X, SOX2, FTCD, G6PC1, GPR85, CYP2E1, CYP2S1, PLCXD1, ALDH8A1, SLC22A1,
QPRT, CYP2D6, ITIH2, SMO, APOM, RBP4, GC, FMO3, RARRES2, CYP4A11, SLC13A5, POU5F1B, ZIC5, CFHR2, CFI, NR0B2, SAA4, C8B, RP11-77K12.1, ASGR1, HGD, UNKL, MASP2, UROC1, RDH16,
SLC7A3, RGN, PCGF2, OBSL1, RCOR2, ARHGEF10L, ARID3B, TRIM24, SERPINA5, SLC25A47, HSD17B6, AMBP, RBPMS, UNC93A, LGR6, FMO5, PIPOX, HPD, ADH6, A1BG, RBPMS2, SLC17A2, MST1P2, PLGLB1, TF,
MAT1A, F10, CYP2C8, FARP1, ORM2, ADH4, AHSG, SERPINC1, F7, ARG1, SLC38A4, ASGR2, TNRC6A, F2, CPB2, VRTN, MLXIPL, PRG4, SARDH, PLG, SLC38A3, TRIM71, C8A, GNMT, GCGR,
F9, APOC4, HAO2, PROC, ANGPTL8, DPYS, F12, SLC2A2, PLIN5, SERPINA11, CECR2, SERPINA1, TCF7L1, BOD1, FGL1, AGMO, ABCC6, HPN, ZNF462, SERPINA7, MTA3, SERPINF2, NINL, FBN3, VTN

Set: Pituitary hormone deficiency combined 1
